# VA2

Organism: Caenorhabditis elegans
Source: WormBase anatomy annotations

Ventral cord motor neuron, innervates ventral body muscles

Genes expressed here (19):
- ace-2 (Carboxylic ester hydrolase): WBPaper00049020
- acr-2 (Acetylcholine receptor subunit beta-type acr-2): WBPaper00060815 | enriched, WBPaper00061651; WBPaper00065841
- bnc-1 (Basonuclin zinc finger protein homolog): WBPaper00051453 | enriched, WBPaper00061651; WBPaper00065841; WBPaper00066550
- ceh-13 (Homeobox protein ceh-13): WBPaper00060123 | enriched, WBPaper00065841
- cfi-1 (AT-rich interactive domain-containing protein cfi-1): WBPaper00051453
- cho-1 (High-affinity choline transporter 1): WBPaper00049020 | enriched, WBPaper00061651; WBPaper00065841
- dbl-1 (Protein dbl-1): WBPaper00003401 | enriched, WBPaper00065841
- del-1 (Amiloride-sensitive sodium channel subunit alpha;Degenerin del-1): WBPaper00051453 | enriched, WBPaper00065841
- exc-7 (RRM domain-containing protein): WBPaper00003609; WBPaper00058767 | enriched, WBPaper00061651
- lin-39 (Homeobox protein lin-39): WBPaper00059042 | enriched, WBPaper00065841
- lin-41 (Protein lin-41): WBPaper00061922
- mab-21 (Protein male abnormal 21): WBPaper00004801
- mab-5 (Homeobox protein mab-5): WBPaper00060123 | enriched, WBPaper00065841
- pag-3 (Zinc finger protein GFI1 homolog pag-3): WBPaper00002800; WBPaper00005229
- ptl-1 (Microtubule-associated protein): WBPaper00032203
- unc-17 (Vesicular acetylcholine transporter unc-17): WBPaper00049020 | enriched, WBPaper00065841
- unc-4 (Homeobox protein unc-4): WBPaper00060123 | enriched, WBPaper00061651; WBPaper00065841
- unc-6 (Netrin unc-6): WBPaper00002378 | enriched, WBPaper00065841
- unc-62 (Homeobox protein unc-62): WBPaper00060123 | enriched, WBPaper00061651; WBPaper00065841

Genes expressed here: WBPaper00060123 (17):
ceh-48, ceh-74, ceh-18, ceh-30, ceh-58, ceh-89, ceh-100, zfh-2, ceh-82, nsy-7, ceh-21, ceh-41, ceh-38, ceh-39, ceh-20, ceh-88, ceh-44

Genes expressed here: enriched, WBPaper00061651; WBPaper00065841 (40):
- blos-2 (Biogenesis of lysosome-related organelles complex 1 subunit 2)
- C13A2.12 (Trichohyalin)
- cle-1 (Collagen alpha-1(XVIII) chain;Endostatin domain-containing protein;Fibronectin type-III domain-containing protein)
- F08D12.12 (RING-type domain-containing protein)
- F47D12.3 (BTB/POZ domain-containing protein)
- gar-2 (G-protein coupled receptors family 1 profile domain-containing protein;Muscarinic acetylcholine receptor gar-2)
- glb-22 (GLOBIN domain-containing protein;Globin domain-containing protein)
- hex-1 (Beta-hexosaminidase A)
- K07C11.7 (Calcineurin-like phosphoesterase domain-containing protein;UPF0046 protein K07C11.7)
- K09F6.10 (DNA-directed DNA polymerase)
- lgc-31 (Neur_chan_memb domain-containing protein;Neurotransmitter-gated ion-channel transmembrane domain-containing protein)
- lgc-36 (Ligand-Gated ion Channel)
- madd-4 (Protein madd-4)
- nanp-1 (Phosphoglycolate phosphatase)
- nlp-13 (Neuropeptide-Like Protein)
- nlp-15 (Neuropeptide-Like Protein)
- nlp-58 (Neuropeptide-Like Protein)
- nlp-71 (Neuropeptide-Like Protein)
- nlp-9 (Neuropeptide-Like Protein)
- nssp-12 (Neuropeptide-Like Protein)
- nssp-78 (Accessory protein 7b;Zf-C5HC2 domain-containing protein)
- oig-5 (Ig-like domain-containing protein)
- pqn-52 (DUF1080 domain-containing protein)
- sfrp-1 (NTR domain-containing protein;Secreted frizzled-related protein 1;Secreted frizzled-related protein 5-like)
- T19C3.3 (uncharacterized protein)
- T28D6.5 (CUB domain-containing protein)
- tsp-7 (Tetraspanin)
- ttr-52 (Transthyretin-like protein 52)
- twk-30 (Fibronectin type-III domain-containing protein)
- twk-40 (Potassium channel domain-containing protein)
- twk-43 (Potassium channel domain-containing protein)
- twk-48 (Potassium channel domain-containing protein)
- twk-49 (Potassium channel domain-containing protein)
- unc-41 (Putative stoned B-like protein)
- VM106R.1 (BTB domain-containing protein)
- Y119C1B.3 (Transmembrane protein 26)
- Y53F4B.51 (uncharacterized protein)
- ZC155.2 (Histone H2A/H2B/H3 domain-containing protein)
- ZK622.5 (Cadherin domain-containing protein)
- zyx-1 (Zyxin)

Genes expressed here: enriched, WBPaper00061651 (39):
aldo-1, C08G9.1, cpx-1, eat-6, enol-1, F32B4.5, F38B6.17, F38B6.2, frm-1, ftt-2, gpd-2, gpr-158, his-24, his-72, hsp-16.11, K09F6.13, kin-1, lin-15A, lin-15B, mec-12, mfsd-6, oaz-1, rab-3, ric-4, snt-1,
T10B5.4, tba-2, tent-5, tos-1, tpan-1, unc-115, unc-54, unc-69, unc-80, vps-25, W02C12.2, W05H12.1, xbp-1, Y55B1BR.6

Genes expressed here: enriched, WBPaper00061651; WBPaper00065841; WBPaper00066550 (8):
- C01C4.3 (Protein kinase domain-containing protein;Putative serine/threonine-protein kinase C01C4.3)
- F08G5.3 (BMERB domain-containing protein;Mnd1 domain-containing protein)
- F22B5.4 (Mitochondrial cytochrome c oxidase subunit VIa)
- F52A8.3 (uncharacterized protein)
- gem-4 (Nicotinic receptor-associated protein 1)
- hsp-70 (Heat shock protein 70)
- K09E4.4 (Alpha-N-acetylglucosaminidase)
- nlp-21 (Neuropeptide-Like Protein)

Genes expressed here: enriched, WBPaper00061651; WBPaper00066550 (5):
- F43C9.2 (Calmodulin;EF-hand domain-containing protein)
- pck-1 (Phosphoenolpyruvate carboxykinase)
- C30E1.9 (ncRNA)
- Y43F8B.2 (GSKIP domain-containing protein)
- soem-1 (Protein soem-1)

Genes expressed here: enriched, WBPaper00065841 (176):
acc-4, acly-1, acox-1.5, acr-14, acr-19, acr-24, acs-2, acs-24, agr-1, arrd-26, arrd-6, asic-1, asp-9, B0563.18, bar-1, C15F1.2, C18B2.2, C24H12.2, C26D10.6, C26G2.2, C44H4.6, C45G9.15, C45G9.8, C47E8.3, C54G7.1,
ccb-2, cdh-1, ceh-12, cest-19, cha-1, ckr-1, ckr-2, col-130, cpd-2, cut-3, cutl-19, cyts-1, dmsr-2, dop-3, dop-5, F02A9.1, F08F3.1, F08G5.19, F10C2.3, F11C1.4, F14B4.1, F16C3.1, F21D5.9, F23C8.13, F29B9.12,
F33D11.16, F43G6.4, F53F8.6, F54E4.4, F55C5.6, F59A6.2, F59A7.14, flp-11, flp-18, flp-32, flp-9, frpr-19, frpr-5, gab-1, glb-30, glb-7, gnrr-1, gnrr-4, gopc-1, gpdh-1, gtnt-3, H14E04.2, H43I07.4, hecw-1, hhat-1,
hlh-32, hot-2, hot-6, hot-8, hpo-30, iglr-1, jnk-1, K01A11.1, K01A11.8, K03H6.5, K08D9.4, K09F6.15, K09F6.6, K09F6.9, kvs-1, lact-5, lgc-35, lgc-37, lgc-38, lgc-4, lin-2, linc-136, linc-35, lron-5, M03E7.1,
marc-5, mctp-1, mec-1, mec-9, mgl-3, mig-1, mihp-1, ncam-1, ndnf-1, nep-21, nlp-14, nlp-59, npr-37, npr-43, npr-5, nssp-11, nssp-20, nssp-21, pkg-2, pry-1, R07D5.2, R10E11.5, rabr-4, rfl-1, rgs-4,
rhgf-1, rrc-1, rsa-2, smd-1, sod-4, sto-6, syg-2, T05C1.2, T08G5.13, T10C6.16, T10C6.7, T13H5.1, T23G4.2, T25B9.3, tag-180, tag-89, talp-3, tlp-1, tmc-1, trhr-1, trp-1, twk-13, twk-2, twk-29, twk-35,
twk-39, twk-46, twk-7, ugt-65, unc-3, unc-49, unc-52, unc-75, unc-77, vab-23, vab-7, vnut-1, Y105E8A.1, Y18H1A.18, Y32F6A.4, Y46D2A.1, Y46D2A.6, Y53F4B.12, Y72A10A.1, Y73E7A.3, Y76B12C.9, Y92H12BL.4, zag-1, ZK1067.4, ZK673.11,
ztf-26

Genes expressed here: enriched, WBPaper00065841; WBPaper00066550 (15):
acs-20, cpg-7, cutl-23, F21D12.3, F22F1.2, F46A8.11, fbxb-67, fbxb-69, flp-16, glb-18, mom-5, selt-1.2, Y37F4.1, zig-8, ZK54.3

Genes expressed here: enriched, WBPaper00066550 (47):
- lagr-1 (putative ceramide synthase lagr-1)
- tnt-2 (Troponin T)
- del-8 (DEgenerin Like)
- R12C12.10 (uncharacterized protein)
- R06F6.12 (uncharacterized protein)
- tre-2 (Trehalase)
- nssp-52 (Neuropeptide-Like Protein)
- C24H12.1 (F-box domain-containing protein)
- casy-1 (Calsyntenin C-terminal domain-containing protein;Secreted calsyntenin-1)
- mdt-26 (TFIIS N-terminal domain-containing protein)
- tpra-1 (Transmembrane protein adipocyte-associated 1 homolog)
- fat-1 (Omega-3 fatty acid desaturase fat-1)
- lec-3 (32 kDa beta-galactoside-binding lectin lec-3;Galectin;gaLECtin)
- C50E3.6 (Ig-like domain-containing protein)
- ZC449.4 (Ac108)
- drap-1 (Transcription factor CBF/NF-Y/archaeal histone domain-containing protein)
- egl-47 (putative G-protein coupled receptor egl-47)
- enu-3.5 (ENhancer of Uncoordination)
- knl-1 (Outer kinetochore KNL1 complex subunit knl-1)
- dma-1 (LRRCT domain-containing protein)
- C54D10.10 (BPTI/Kunitz inhibitor domain-containing protein)
- ZK909.3 (Guanosine-3',5'-bis(diphosphate) 3'-pyrophosphohydrolase MESH1)
- F19C6.3 (VWFC domain-containing protein)
- Y62E10A.13 (Phosphoserine phosphatase)
- T01G1.2 (uncharacterized protein)
- odr-2 (Homolog of Odr-2 (Two);Protein quiver;Protein sleepless)
- pat-9 (C2H2-type domain-containing protein;Zinc finger protein pat-9)
- dap-1 (mammalian cell Death Associated Protein related)
- rmh-1 (RecQ-mediated genome instability protein 1 homolog)
- mig-39 (HAT C-terminal dimerization domain-containing protein;Zinc finger BED domain-containing protein 39)
- F26F12.8 (uncharacterized protein)
- dhrr-1 (G_PROTEIN_RECEP_F2_4 domain-containing protein)
- dpy-18 (Prolyl 4-hydroxylase subunit alpha-1)
- ZK470.2 (Growth-regulating factor;NUP50 domain-containing protein;uncharacterized protein)
- F44E5.5 (Heat shock protein 70)
- far-1 (Fatty-acid and retinol-binding protein 1)
- F44E5.4 (Heat shock protein 70)
- hil-3 (Histone H1.3)
- H10D18.1 (Retrotransposon gag protein)
- nmy-2 (Myosin-11)
- F36D4.4 (G-protein coupled receptors family 1 profile domain-containing protein)
- Y39E4B.6 (IK cytokine;Smad nuclear-interacting protein 1)
- F46A8.13 (ncRNA)
- Y17D7B.7 (pseudo)
- piit-1 (BPTI/Kunitz inhibitor domain-containing protein)
- idpp-4 (Intrinsically Disordered Protein, expressed in Pharynx)
- T10G3.8 (Cyclin-dependent kinase inhibitor)

Identifier: WBbt:0004870
Parent terms: is a ventral cord neuron; is a VA neuron
